Organism: Homo sapiens
Source: Probes & Drugs

Targets (8):
- ALDH1A1 (aldehyde dehydrogenase 1 family member A1): biochemical pActivity 4.4
- ALOX12 (arachidonate 12-lipoxygenase, 12S type): biochemical pActivity 4.85
- FFP: biochemical pActivity 4.5
- KDM4E (lysine demethylase 4E): biochemical pActivity 4.6
- KMT2A (lysine methyltransferase 2A): biochemical pActivity 4.9
- MAPT (microtubule associated protein tau): biochemical pActivity 4.85
- MEN1 (menin 1): biochemical pActivity 4.9
- TIMM10 (translocase of inner mitochondrial membrane 10): biochemical pActivity 4.63

Compound: PD231695
